system process
Danio rerio, Gene Ontology annotations

A multicellular organismal process carried out by any of the organs or tissues in an organ system. An organ system is a regularly interacting or interdependent group of organs or tissues that work together to carry out a biological objective.

Identifier: GO:0003008
Synonyms: organ system process
Parent terms: is a multicellular organismal process
Child terms with annotated genes: muscle system process (55); circulatory system process (139); renal system process (37); excretion (5); digestive system process (15); nervous system process (370); endocrine process (5)
Aspect: biological process
Further genes annotated only to more specific terms: 571
Evidence codes: IEA electronic annotation

Genes annotated directly: involved in, IEA (8):
- eys (EGF-like photoreceptor maintenance factor)
- htr4 (5-hydroxytryptamine receptor 4)
- kcnq1.1 (potassium voltage-gated channel subfamily Q member 1, tandem duplicate 1)
- kcnq1.2 (potassium voltage-gated channel, KQT-like subfamily, member 1.2)
- nos1 (nitric oxide synthase 1 (neuronal))
- si:dkey-247m21.3 (si:dkey-247m21.3)
- tbc1d9 (TBC1 domain family, member 9 (with GRAM domain))
- tbc1d9b (TBC1 domain family member 9b)
